Cell type: Cardiomyocyte progenitor cell, Embryonic stem cell
Species: Mus musculus
Database: CellMarker 2.0
Cell Ontology: CL:0000513
Papers: N-cadherin is a useful marker for the progenitor of cardiomyocytes differentiated from mouse ES cells in serum-free condition. Biochemical and biophysical research communications 2006 (PMID 17097609)
Tissue: Embryonic stem cell
Condition: normal

Marker genes (1):
- N-cadherin: experiment (PMID 17097609)
